GO term: chromosome, telomeric repeat region
Species: Homo sapiens
Database: Gene Ontology annotations
Description: A complex of DNA and protein that seals the end of a chromosome. The telomeric repeat DNA consists of simple tandemly repeated sequences specific for each species. Typically one strand is G-rich and the other C-rich. The G-rich strand forms a 3'-terminal overhang, the length of which varies with species. The single strand overhang is bound by a variety of proteins, including telomere capping proteins that bind to the single-stranded DNA and seal the telomeric loop.
Identifier: GO:0140445
Parent terms: is a chromosome, telomeric region
Child terms with annotated genes: telomere cap complex (13)
Aspect: cellular component
Evidence codes: IBA biological aspect of ancestor; IEA electronic annotation; ISS sequence or structural similarity

Genes annotated directly (2):
- RIF1 (replication timing regulatory factor 1): is active in, ISS; IBA; IEA
- RAD17 (RAD17 checkpoint clamp loader component): is active in, IBA

Further genes annotated to more specific terms (13):
- ACD (ACD shelterin complex subunit and telomerase recruitment factor)
- CTC1 (CST telomere replication complex component 1)
- POT1 (protection of telomeres 1)
- STN1 (STN1 subunit of CST complex)
- TEN1 (TEN1 subunit of CST complex)
- TERB1 (telomere repeat binding bouquet formation protein 1)
- TERF1 (telomeric repeat binding factor 1)
- TERF2 (telomeric repeat binding factor 2)
- TERF2IP (TERF2 interacting protein)
- TERT (telomerase reverse transcriptase)
- TINF2 (TERF1 interacting nuclear factor 2)
- XRCC5 (X-ray repair cross complementing 5)
- XRCC6 (X-ray repair cross complementing 6)
